Gene list: desloratadine
Species: Homo sapiens
Database: Harmonizome dataset Guide to Pharmacology Chemical Ligands of Receptors
Description: Loratadine in which the ethoxycarbonyl group attached to the piperidine ring is replaced by hydrogen. The major metabolite of loratidine, desloratadine is an antihistamine which is used for the symptomatic relief of allergic conditions including rhinitis and chronic urticaria. It does not readily enter the central nervous system, so does not cause drowsiness. (Chemical Entities of Biological Interest Ontology, CHEBI_291342)
Link: http://www.guidetopharmacology.org/GRAC/LigandDisplayForward?ligandId=7157
Set type: ligand (chemical)
Association: receptor-ligand (chemical) associations by expert curation
Measurement: association by literature curation

Genes (1):
HRH1
